ZNF792 (zinc finger protein 792)
Homo sapiens, ChEA3 tissue library, breast

Content: genes co-expressed with the factor in samples of this tissue

Co-expressed genes (300):
FAM194C VIL1 C3orf86P NKG7 CTB-31N19.2 TAS1R3 RP11-252O18.2 RP1-276J11.3 INPP5A LRRC37A12P RPL29P32 RP11-1H8.6 AC080002.1 GRPEL2P3 CTD-2324A24.2 CYP2C56P RP4-801G22.3 MOB3C KRTAP19-4 PRELID3BP2 SLC17A3 RP5-1193P9.2 RP11-356O22.4 BECN1P2 DNAJC19P1
INHCAP FAM218BP RP11-588F10.1 PPP1R1AP2 RP11-113K21.1 RPL23P11 RP11-1236K1.8 IGFL1P2 PDHA2 MOS RP11-573C10.1 CH17-223I5.1 AC226150.3 C11orf71 RP5-1136G2.1 RP1-253B10.1 RP11-561C5.7 RP11-263K4.1 RP11-331H2.4 GCSHP4 KRTAP25-1 SIGLEC29P SHANK1 GCM2 LYPLA2P1
CH17-223I5.7 PLA2G2E RP11-534P19.1 RP11-498M14.2 OR1X5P MTND1P33 CACNA1E TRBV29-1 ASS1P4 LA16C-349E11.1 RTEL1P1 FOXD2 DGKZP1 RBP3 IGHV7-81 SAPCD2P1 GAPDHP37 NRG2 IGHV1-17 RP11-684B20.1 KRT127P MRPL22P1 RP11-529A4.16 CTD-2503O16.3 ARAFP2
RP11-366M4.15 ZMYND12 MPO RP11-71B7.1 GOLGA8Q RCC2P1 RP11-1030E3.2 RP11-795A2.3 SLC25A6P4 RP5-860F19.8 FRG2LP NPHP3-ACAD11 NATP RP11-106M3.5 AK8 C12orf42 OR5A1 ARPC3P5 SNX18P24 TRBV7-6 GAPDHP36 AP000648.3 RP11-613H2.3 RP13-210D15.4 CAMK1G
CTD-2353N24.1 PSMB11 OR1X1P RP11-271K11.5 LRRC52 SUSD1 TTC23L STPG3 AC016908.1 RP5-849L7.1 RPSAP37 CRYBB3 TPST2P1 RP11-524L6.4 GOLGA6B AP000445.2 AC008984.6 RP11-807H22.6 CTD-3148I10.9 CCDC116 LDHAP1 VN1R37P UBE2CP1 AC104389.31 MTCO3P31
RP11-613M5.1 PRTN3 KRT126P KRT18P43 RP1-106C24.1 MEFV RP11-2A1.1 RP11-550I15.1 MAPRE2 MYF5 ATP5F1AP1 HMGN2P46 RP11-589M4.4 KB-1090H4.2 RP11-403B2.3 KRT17P2 STK24P1 ATE1 FRG2MP GCOM1 OCSTAMP CCDC92 SNX18P25 LTK RP11-95I19.1
TTLL8 PCGF5 RP11-313E19.1 USP44 RP11-440D17.6 GOLGA8CP AC114812.5 ADAMTS7P4 OPTC TRIM23 RP3-401D24.1 MOB1A CATSPER1 NKIRAS2 RP1-37N7.5 SPAST ANG GOLGA8DP NRADDP STRA8 H2BW1 VTI1A ASB2 RGS10 OR2L13
BTK AC136616.1 ADRA1D ANKRD28 VENTXP5 MS4A18 CTD-3214H19.16 FANCD2P2 CYP2G2P SEPHS1P6 RP11-748H22.1 OR1G1 RP11-432M8.20 KCNN1 BCL9P1 LCT PKMP2 SLC2A8 RAB42P1 PIP4K2A CD244 MYO15A MED12L RP11-146D12.6 RP11-327I22.3
BEX3 RP11-232D9.1 ZKSCAN4 PTCRA GRAP2 SPMAP2 RP11-751L19.1 PRAMEF31P GP6 KRT8P26 NIPA2P2 ZBTB34 AC012075.1 IGKV2-14 KIF2A MBNL3 NRGN ALG1L10P MEIS1 GP9 NLRP14 UMOD MFSD2B H2AC6 P2RX1
TEC HNRNPA1P31 RP11-794P6.2 GATA1 TSPAN2 ZNF367 CGRRF1 FRMD3 TMEM216 RP3-366N23.4 MPP1 POM121B OR4Q2 LHFPL4 CXCR2P1 KIAA1586 HBQ1 KRT18P16 RP11-167N4.4 SPSB4 PF4 KCTD20 FTH1P20 VAMP7 BLOC1S5
TRIM40 XK RP11-298A10.1 NAT8B NT5C3A RAB37 CMTM5 CA13 RUFY1 TMEM140 TLK1 AC093616.4 GFI1B H3C10 TRBV6-5 MPIG6B H2BC12L GMPR RGS6 PPP1R2P1 CLEC1B ARHGAP18 PAOX HEMGN CTD-2012B7.1
RRM2P3 AQP10 FTH1P3 TREML1 ZBP1 HTATSF1P2 RPS26P55 CTRB2 SCGB1C1 RPL10AP1 OR11J5P LY6G6F ALOX12 MTRNR2L7 FTH1P10 DCLRE1A SAXO6 AC006116.22 NLRP9P1 LY6G6D NCOA4 CNST GNG8 RARRES2P4 PDE9A
